central gray of the pons, right
Homo sapiens, Harmonizome dataset Allen Brain Atlas Adult Human Brain Tissue Gene Expression Profiles

Set type: tissue
Association: gene-tissue associations by differential expression of gene across tissues
Measurement: gene expression by microarray

High expression (1639):
HERC4, MRPS28, FTMT, EBI3, TNNI2, HUS1, H2AC16, ATP5F1EP2, HLA-DRB4, HBG2, OR13C5, RPL29P2, AIF1, CHCHD2P6, C2, RPL21P44, LCE1C, CYTL1, CTSS, LOC401010, VSIR, LTC4S, HLA-DRB1, CD33, HLA-DRA,
ARHGDIB, H3C2, TREM2, RGS10, LOC100131785, LSM8, ITGB2, SLC27A5, ALOX5AP, LOC401242, AIDA, MT1A, TLR7, OLR1, HBG1, TLR1, BTF3, RPL35, HNRNPCL1, H3C7, CH25H, LCE1E, HCLS1, H2AC7, LST1,
CYBB, PLD4, GLI4, LYL1, LOC100132644, HLA-DRB3, RPS10P7, LY86, C1QA, AOAH, GPR34, TYROBP, CRACR2B, EIF1P3, MT1M, P2RY12, HLA-DQA2, FCGR1BP, RPL36, HLA-DRB5, MYOD1, GMFG, CPED1, RNASET2, H1-1,
SNRPG, LOC100131360, LOC148430, MGMT, LY96, C1QC, PFDN5, OLFML3, FLJ44635, NAPSB, ALYREF, NPM1P39, OLIG3, H3C10, DHRS9, MRPL20, DMRT1, NKX2-5, LAPTM5, OTULINL, RPS23, SAMSN1, PPCS, TIPE2, C3,
RGS1, ACTBL2, RNASE6, SIGLEC8, ADORA3, PNOC, LINC02897, FCGR3A, EPM2A, P2RY13, KRABD5, RNASEH2B, EEF1AKMT1, LOC124685, HOXB13, IFITM4P, CYBA, HLA-DMA, HCST, APBB1IP, CD53, H3C8, CSF2RA, CD79A, AQP7P1,
TXNL4A, TNNC2, SETSIP, SMIM11, MALSU1, ACTA1, ABCA11P, H2AC11, HLA-DPA1, CYFIP1, RPL37, GYPC, NFU1, LOC390282, LAIR1, LILRA1, IGSF6, RPL21, TNNT3, H3C4, COA4, MED28, NINJ1, GPN3, GBP1,
XIAP, ALOX15, H4C9, H4C13, NDUFS6, HSD17B8, ATG2B, ARMCX3, MS4A4A, DNAJC19, PTPN22, S100A11, RPS10, C8orf33, TIMM10B, LLPH, HBB, RPS27L, BLNK, H4C4, OR8U9, SPCS1, BPGM, H2AC13, SELPLG,
FCER1G, CS, TRAPPC3, RGS18, RPL32, GEMIN6, LOC442293, MT1B, CISD3, CHCHD5, PSME1, CX3CR1, TPT1P4, CKLF, PIGF, ZNF486, H4C11, CD37, BTF3P11, ATOX1, H2AC15, H2AC17, MDP1, RPS15A, RPL23,
NDUFB5, ZNF579, ZSWIM7, POLR2A, NDUFS5P2, RAB5A, SLIRP, C1orf54, SNRPF, CAPG, RPS29, WDR41, MYMK, ZNF43, IL18, PNRC1, NDUFS5P7, EPB41L4A-AS2, SNRPE, DNAJA1, SIGLEC14, RPA3, H2BC14, C22orf39, SRP9,
ATP5PDP3, EXOSC4, NSA2, FYB1, NPW, ZBED11, MRPL53, HACD4, MEA1, C18orf32, LAMTOR4, LOC100130746, EIF3IP1, HBA1, H2AC19, LOC727803, MRPL50, LOC100128416, RND2, RPL23A, PFN1P2, H2BC10, ZNF542P, IRF8, GPR84,
SDHD, C11ORF48, AKR7A3, C1QB, PTRHD1, GCSH, GPX4, RPL27, OR5V1, PDCD10, REEP4, GPR183, TMEM35B, UQCRHP2, RPL24, NDUFA11, SF3B6, RPS2P32, KLRC1, KRTAP5-9, NDUFB6, ZNF479, HDGFL1, CFHR3, SNX33,
RBX1, LRRC8E, FUT3, GPX1P1, SLC25A39, SPATA24, GTF2A2, POU3F3, H2BC9, FPR1, SNRPD2P1, CELA3A, MRPL51, KLHL35, MT1L, P2RY6, H2BC12, HLA-DMB, EEF1B2, NACA4P, BCL7C, CEBPE, PICSAR, GPX1, ZNF311,
ACTA2, IL4I1, LOC100288788, TRIP13, H2BC26, PABPC3, FOXB2, PRY2, MRPS14, SLC2A5, PLAAT5, RPS14, WDR83OS, CKS2, UQCC3, ANKRD44, SUPT3H, TXNDC12, CASP1, IER3, TYW3, SASH3, MPEG1, NDUFAF4, ATP8B4,
H2AC12, CDKN1A, LOC100129492, LYPLAL1, DOCK8, TMEM278, SEMG2, PYCARD, SETP10, MYL3, SLC15A3, BLZF1, SMIM20, PMPCB, LOC439951, RPS19, WFDC10B, TTTY3B, RPL22L1, PAIP1, MRPS16, KCNMB1, SBDSP1, NSL1, FABP5,
OARD1, HAMP, SBDS, SSBP1, PEBP4, HMGCS2, RPL17P50, C1DP3, MRPL36, RPL29, SLC12A4, TNFAIP3, ETFRF1, TROAP, FCGR1A, ALG1L1P, H4C14, EDDM3A, VBP1, HMGB1P16, UBE2NL, MRPS18C, NCF1, LRG1, RNF181,
TAF10, ACY3, H2BC3, PPP1R2B, LOC392196, TPT1P8, TSPO, ZNF812P, SHH, FABP5P3, LOC494141, RPS18, UQCC2, SERP1, ITIH3, ZNF788P, SLC6A19, CKAP2, LYPD2, FLJ43681, APOC2, RPLP2, LOC100286895, HLA-DPB1, TMEM134,
KLRC2, SUSD3, C1orf122, TRMT112P6, ZBTB8OSP1, SRGN, WTIP, RSL24D1P11, COX16, RPL36A, SLC11A1, TNFRSF8, CYSLTR1, RAB32, RPS26P11, B3GNT5, SNRPEP4, UXT, XRCC4, JUNB, KLRC3, COMMD1, SOWAHD, LILRB4, LILRB2,
GNAI2, FRG1BP, EBPL, GAMT, INPP5D, NEUROG1, NME4, SDCBP2, PPIB, RGS2, ZACN, ARMC10, ZNF733P, DMWD, ITGB7, LIMS1, HPGDS, WFDC3, NKG7, AKTIP, MT1G, RPF2, PTAFR, RPL10L, BAGE3,
UQCRB, HERPUD1, ZNF85, C5AR1, CRIP1, DIABLO, CIRBP-AS1, ST13P2, SNX5, LRRC23, DIRC1, SET, ZNF626, KLRC4, H3C1, WDFY4, CDKL3, SLC34A3, RPS27A, ATP5PB, ITGAM, NHLH2, MRPL23, C6orf52, PFDN4,
SLPI, TAS2R39, BHLHE23, PLBD1, OR11H12, CALR, IRAK3, LMOD1, MT1X, SFXN2, CEBPZ, H3C6, MAFG-AS1, TRIM29, TOMM7, DCTN6, KRTAP26-1, EMG1, LOC344382, TAGLN, TTC32, CARHSP1, LOC649305, H2BC11, DYNLT2,
PSMC1P4, COPZ2, SSU72P1, ARPC3P3, FBXO48, CYP11B1, MRPL11, TNFRSF13C, ZNF267, IL1B, ZNF252P, BLOC1S6, MOB1A, HAVCR2, SIVA1, GABARAP, ACSM5, CC2D2B, DUSP1, HLA-L, COXFA4L2, SLC22A13, TMEM82, GNG5, LAMTOR2,
RNU12-2P, OR2T33, EIF1AY, SERPINA1, HBD, NDUFA13, TRIM23, ACCSL, FOS, OR2T6, NOP10, DEMA1, TGFB1, H4C12, BRAP, SELENOM, TAF1A, ZNF185, TMEM147, BAALC-AS2, ZNF737, CXCL16, PRAM1, CD300A, CEPT1,
DNLZ, PSMB6, LOC646517, OR10W1, ADIRF, SLC31A1, HLA-K, MAP1LC3BP1, PATE3, TGIF1, HLA-DQB2, RNASEH2C, MIR17HG, TRIM64EP, TRMT5, FOXR1, ADPGK, ZDHHC17, RPL26L1, CILP, RHOC, ZNF99, SLC30A9, AQP8, TCP1P3,
LYVE1, EIF3F, URAD, CDIPTOSP, HSPE1P7, MICOS13, PDPN, DGCR6, SLC25A48, CMC1, STMP1, BPIFB3, TAS2R1, YIF1B, TMEM256, OR11H4, RPL39, CD36, TBX10, H2BC4, ZNF610, PRXL2C, POLE4, LOC100288929, TBC1D27P,
NME3, SIK1, SYK, KRTAP1-3, ZNHIT2, HHEX, LOC339352, LOC442517, ESD, PA2G4, ATP8B3, ITM2B, SMCR5, CIMAP1A, TMEM254, RXYLT1, TMEM135, DBH, VKORC1, PAK4, H4C6, HINT2, IRX1, RAMP2, H2BC17,
GCH1, ENHO, PMVK, ELOF1, IKZF1, LINC00608, PTPN6, RASSF9, LOC729839, AGMO, GADD45B, PHPT1, TM4SF1, SMIM22, H4C2, TRAPPC4, BTF3L4, MAGEB1, SRP19, DRC8, ADPRH, SGCE, H2AC21, SCGB1A1, OTP,
CLEC14A, RFNG, FXYD5, KRTAP5-1, RARRES2, ITIH1, CCDC90B, GZMB, LIN7B, H2BC6, OSTCP1, TIPRL, LOC100131482, CCDC170, FAM174C, NDUFB1, ZNF675, SNHG5, CD7, C14orf119, ECRG4, MRPL40, GABARAPL2, CENPVL1, FEV,
SPAG16, MUSK, TPH2, SLC6A4, DYNLRB2, MYLK3, FBXO36, UBE2D3, CLK1, CLNS1A, RPSAP52, CDX1, ZNF56P, CDKN3, SNRPCP2, ZBTB33, SERPINB8, GLRX5, OR13C2, TBXT, CEBPA, TCL1A, PTPRC, TICAM2, GDF11,
TTC36, LOC650157, PDIA6, MCUR1, PPP1R42, KLK9, PSME3IP1, OGFR, CAPS, RPL26, LPAR5, ALDOA, CSNK1A1L, LCE1A, EEF1A1P32, OR7E5P, SYDE1, ZNF829, DGCR6L, ARHGAP28, BRIX1, APCS, RPS16, RPL23AP7, TOMM6,
SERTAD3, OR5L2, CFAP73, SSR4, CASP4, CD300C, CD83, ID3, AMBP, IFITM2, SDF2, MAFF, TAL1, AXDND1, RAPSN, RPS13, UBA52, FIS1, CMKLR1, GGNBP1, KIF12, HLA-H, CYP1B1-AS1, ATP6V0E1, FUOM,
H2BC13, GMNC, HNRNPAB, ANKRD31, TRIM22, HES1, CRPPA, UBE2MP1, LOC389705, PSMD14, H2BC7, TCEAL7, MUC3A, IFT88, PPP1R18, MOCS2, ZNF707, NMB, SLC39A6, KRTAP19-8, GJA4, H3C12, CD74, DNAJB1, TMEM207,
LOC392352, CFAP126, CSF1R, BOD1, RNF180, CWC15, RBM42, NDUFA12, RNF139, OR2W5, TBCA, SPMIP5, DNAI4, KRT86, GJD3, TMEM18, LOC100287430, BCAS2, KISS1R, KIF20A, SPEF1, SCNM1, KRTAP5-10, GRHPR, TMEM128,
CFAP206, KRTAP4-1, LRRC46, NANOS1, NR4A1, RPS25, ZNHIT3, GABRR3, LSM7, TATDN1, WASHC3, APOLD1, ST6GAL1, OR2T34, EXOSC1, GNG11, TNXB, DCT, DCN, C11orf16, TPT1P13, IFI35, AQP2, CFD, NKX2-3,
CASP5, RGS19, CFAP43, SLC29A3, LINC00602, RECQL, TTLL9, FCGR2B, HBA2, ABCC4, SERF1B, RHBDL1, ZNF730, CEACAM21, IGHG2, CYTH4, COX11, SLCO2B1, RRAGB, TCEAL9, CRYGD, DNAH3, LDHAL6A, SRY, PDCD4,
RPL28, HLA-B, TPM2, LENEP, H3-4, TAGAP, LIN52, CYP3A43, ZNF607, KRT13, CCDC77, APRT, TGIF2LY, SIAH1, DEFB123, TXNDC17, CD163, SGK1, SLC17A8, LCE3E, TCL6, DRD4, LAT2, PTS, CIAO2A,
TRPV6, ATE1, ACKR5, PGAP2, CLEC4A, LOC643438, PPT1, PRPSAP1, PLLP, NRL, TMEM175, EIF3G, CCDC91, PLAAT2, FUNDC2, SERF1A, ZNF676, C12orf57, HIGD1B, NFIL3, AKAP19, GJA8, FXN, TEKT3, LINC02145,
FOLR1, PMS2P4, APOD, ASB16, PSMD2, TXNIP, UBE2Q2P1, FOLR2, MYL11, ZNF117, TWSG1, EIF3I, PLEKHF2, LIMS2, DPY30, PHF12, KRT7, ST13P1, UFC1, LPCAT2, SSTR3, LOC643387, OR10H2, COL6A3, OR8B8,
CIMAP1C, RCL1, TLR5, OR2AT4, CFDP1, NKX1-2, ETNK1, CLEC2D, DTNA, LOC644762, CASP14, UCP2, MINPP1, RSRC1, DHRSX, CSF3R, CMPK1, RPL7, RAB9BP1, RPL35A, MRPL57, SFRP4, SCML2, DEFB118, PSORS1C2,
CCDC17, CSTB, NDUFB4, SMR3A, LOC647030, CTXN2, TMEM187, LILRA6, LRTOMT, DBI, EIF5AL1, MORN5, LOC389033, ATF3, PTMS, SLAMF8, H1-4, CAVIN2, H2BC8, STAT5A, LOC643997, TMEM258, SLC7A7, FCRL2, UQCC5,
TYMSOS, VTI1B, SMIM12, ESM1, NPHS2, UBE2F, MT1E, CLEC9A, CHCHD7, ARHGAP42, TCEAL1, GAS5, GIMAP4, LY6G5C, CPA5, TATDN2, OR8G2P, RPL19, NFE2L2, GSPT1, SNX31, WDR27, PTGES3, MRPL48, PRDX3,
CLEC3B, AKR7L, LOC100131582, ZNF728, ADM2, IFI16, SYPL2, ADARB2-AS1, ITGB3BP, AMOT, TRIM42, C19orf38, CYP17A1, NUDT15, BBOX1, LOC113230, AK3, TNP2, FXYD1, CPA4, CCT6A2P, HCK, MRPL33, FKBP4, SLC18A1,
ZNF329, ARMC10P1, PHGR1, CLN5, CHCHD4, SPIN2B, SNU13, HLA-J, SULT1C2, CTSO, SEC11A, LCN9, VMA21, TPM3P9, IFNGR1, TM2D1, ALPG, CCNQ, EAPP, HLA-DQA1, GJB3, ZNF114, AVPR2, HMGN2P15, RPS28,
C11orf42, ZNF571, CALHM6, UMOD, GLTPD2, SEPTIN7, CLCF1, ITIH2, PIGY, KIFC1, ZFP41, PEMT, ZNF367, OSTC, GLB1, TRIM10, ERN2, CDC50B, TLE6, PPP1R2, CLEC10A, FBP1, USP54, SELENOK, LPAR6,
CREB3L1, IZUMO1R, KRTAP2-4, KLK14, PRM2, LINC00339, PENK, LOC286359, CMTM6, MED11, NDUFAF6, TTTY13, RLIM, EVI5, SYNE3, LOC284009, EXOC3L2, ODAD2, ARIH2OS, KRTAP10-12, DDX18, IFITM1, TNFRSF1A, LOC100289060, ELMOD2,
LINC00957, THAP9, NCF1C, CINP, LCE6A, ZMYND12, DNAL1, NATD1, HAR1A, TTTY14, SPACA3, SIRPD, HNMT, CXADR, OR2A1, CETN3, NKAP, RSL24D1, YDJC, LOC100287852, CRABP1, EEF1A1P12, KRTAP3-1, ANKRD37, TSEN34,
CHRM4, CTAGE6, ZNF205, ZFAND2A, CKM, BCORP1, C7orf25, SP7, LINC01278, CR2, AOC3, ZNF597, FGL2, LPAR2, RIPPLY3, MPHOSPH6, SERTAD1, TMED2, MARCHF1, WASHC4, DRC2, HBP1, HS3ST3A1, SOS2, RHOA,
ZNF431, NXF3, ATP6V0E2, NDUFB7, S100A4, FAM229B, ZNF548, PEX2, UQCRBP1, LRCH4, LGALS9C, CCL24, C8orf88, MRPL54, FBXL19, EVI2B, MAP1LC3C, HERC3, KRTDAP, WWTR1, PRR13, EVX1, CABP5, CCT6B, BTG2,
CRCT1, PPBP, NCR2, CD69, GH2, ZNF962P, GAS8-AS1, ITPRIP, PRDX4, MSANTD4, TMEM101, THBS1, ZCRB1, BCL2L11, SPCS2, NCF4, MBOAT7, MSRB2, OR6V1, KLHDC7A, GPR12, SCIMP, KRTAP4-12, LOC284648, CSNK1A1P1,
PMEL, CLIC1, LOC393078, TMEM95, PROS1, ZFP36L1, ACYP2, OGN, FOXB1, LCN12, TFEC, MPV17, NYX, MRGPRE, LINC02914, GNRH2, ANP32CP, CNPY3, SKIC8, CCR1, POGLUT3, POTEI, MTLN, NLRP9, MYOG,
MARVELD3, C9orf78, IFI30, PSMB10, PABPC1L2A, CLDN22, B3GNT6, DHRS7, ZNF614, DEF6, FBXL19-AS1, ADAM28, HLA-E, DNAAF3, FUT8-AS1, SERPINB1, PROC, TRAPPC14, PRND, ARF4, PSMA2, RPLP0P2, ZNF746, TAF9, ICAM3,
SLC34A2, HMGB3P30, LOC402644, APOM, LOC100294391, WDFY1, TRH, PSMB1, TMEM14EP, ARPIN, ATPAF2, AKR7A2, SDHAF2, BUD31, R3HDML, LOC401777, SENP8, CD99, GZMA, SLC4A1, DDX3Y, TNFAIP6, TFF2, CYB561A3, OR6K2,
RAB42, NIPSNAP2, TOB1, OR1K1, TDP1, IGSF10, RAP1A, CFAP161, DSE, RAVER1, TAF4B, C1QTNF12, OR2T12, SNRPB2, CAPZA2, ROMO1, LRRIQ1, MT1F, MRPS22, TMEM179B, MOS, DIMT1, OTUD6B, ZC3H12D, RPS17,
RLN3, TMEM14B, PBDC1, CD320, EVA1B, CYB561D2, RAN, TH, CYP7B1, CDK7, GREM1, DNAJC3, RIPPLY1, USP41P, TMEM86A, DSTNP3, WDR5B, GADD45GIP1, GPSM3, DDT, PRF1, ZAR1L, PP14571, EMP1, SPIN2A,
TMEM220, HOXB-AS3, LDLRAD2, CD4, GNLY, ANAPC13, UPK3A, RSPH4A, LIPT1, IVL, ULBP1, DHX40, CCL21, ROPN1L, WNT2, GEM, TBP, HDGF, CEACAM20, GSTA2, STX7, DPY19L4, RWDD2A, ULK4, TIGD4,
DCUN1D4, SCGB2A2, RPL23AP82, MASP1, OR2H1, TYMS, SEL1L, UGT2A1, ANXA1, STYXL1, VCY, TMEM38B, DNAJC15, C1D, CCT8L2, LOC100288570, SNX2, GKAP1, PHF6, LOC100418883, LRRC37A6P, LOC391334, PIH1D2, CFAP300, KIR2DL4,
SNORC, PTGER2, CACNA1F, NOPCHAP1, PRKACG, RBM3, RPS27, ARHGAP45, GDNF, POM121L12, PTPMT1, HACD1, POLR3K, KRTAP5-2, FFAR4, PSMD10, IL27, NDUFAB1, CNOT7, ASMTL, CXCR4, NAPSA, LOC339059, CCDC177, SCGB3A1,
ZNF22, EPB42, ATP5ME, NPB, ZFP36, SMG6, OR6M1, CFAP210, POLR2G, SLC23A3, EMP3, IKBIP, HTR1B, PTGR1, STT3B, SURF1, RTP5, TMCO1, LPXN, TMEM126B, BEST4, EIF3K, SCIN, ERCC1, LOC646050,
DIPK1A, PYROXD1, HMX3, EIF4E, GPR152, SLC2A3, DYNLT5, COQ4, PRMT2, LAPTM4B, SULT1C4, LSM3, CDC37L1, PFKFB3, PHEX, LEFTY2, TMEM54, LOC730110, CALHM3, ZNG1F, RCC1L, DUOXA2, WEE1, MORF4L2, BAGE4,
SDCCAG8, FSCB, PNPLA4, CCL22, CREB3, LOC554207, SCGB1C1, MS4A6E, SETD9, NXPH2, ZNF766, KLF4, TMF1, TWF1, CCDC163, OR5B21, MRPL52, KRTAP10-8, ZFPM1, PRDM5, PLA2G10, ZBTB7C-AS2, OR5M9, CAPSL, IL10RB,
ACTR2, MED29, OR1E2, PGAM1P5, LOC400750, ARTN, ATRAID, MYOF, MIR99AHG, GDAP1, SGPP1, ESAM, COMP, DISC1, CIMAP3, NSUN3, VAMP8, ARSD, H2AB2, C1orf50, SLC17A3, OSM, WDR38, LOC100128164, SRL,
PPP1R3C, PSENEN, GPA33, SLX9P1, HIGD2A, SOX9-AS1, RPLP0, PEX11A, ZNF713, KRTAP2-1, HNRNPA1P60, HMX2, SCARA3, VOPP1, NFYB, MRPL22, CAPZA1, LACTB2, NDUFS4, SEC11C, PAQR7, SPSB4, MRPL30, RPS6, YBEY,
CIMAP1D, ZNF771, HTR3C, TYMP, FHL5, MS4A7, CISD1, LOC342541, MAP2K7, SCO2, XKR9, CHCHD1, BET1L, FNTA, PPIAP26, TMEFF1, FCGRT, WDR43, CD84, SLC2A4, UPK2, TOX3, NDST4, KRTAP10-6, SOAT1,
TLR6, ABRAXAS2, ASF1A, RAB5IF, IGBP1, LOC100132062, DAD1, PLPP4, C9orf50, CD302, H2AC6, TMEM222, TRMO, MYCBP, TTLL3, MT1H, SPEM1, EFCAB3, AMBN, DNAH12, A2M, CFAP107, HNRNPKP3, CCSER2, LMO1,
KDELR3, MXI1, FRMD1, ADAM29, AURKB, LOC440173, FAIM, TLR3, DIPK2B, VSIG2, RAC2, C5orf58, LRRCC1, ZNF66, ST14, TIMM8A, CREBL2, FOXJ1, DTX2P1-UPK3BP1-PMS2P11, TACR2, TIMM8B, ITGAE, SIGLEC10, CD19, BMP2,
ADGRE5, ZNF283, PRSS56, B3GALNT1, CLDN7, C18ORF21, SRI, ACYP1, MAGEH1, KLHL7, VWA5B2, LYPD3, STAP2, UEVLD, BSND, C4A, PNPLA5, LCE2D, CCL2, RPL30, PFN1, UBLCP1, FMO2, HEXA-AS1, ANP32BP1,
DLEC1, MIR205HG, SH3BGR, DEFB121, LHFPL2, DUSP13B, IRX4, INTS1, DPEP3, RPL10A, MMRN2, GRM2, APOA1, SARNP
